Organism: Mus musculus
Source: MSigDB 2026.2.Mm, Mammalian Phenotype Ontology

Members (13):
- Chrm3 (cholinergic receptor, muscarinic 3, cardiac)
- Chrm5 (cholinergic receptor, muscarinic 5)
- Hrh2 (histamine receptor H2)
- Slc26a9 (solute carrier family 26, member 9)
- Nos2 (nitric oxide synthase 2, inducible)
- Cpe (carboxypeptidase E)
- Clic5 (chloride intracellular channel 5)
- Sytl2 (synaptotagmin-like 2)
- Foxq1 (forkhead box Q1)
- Kcne2 (potassium voltage-gated channel, Isk-related subfamily, gene 2)
- Muc1 (mucin 1, transmembrane)
- Prkg2 (protein kinase, cGMP-dependent, type II)
- Ptgs1 (prostaglandin-endoperoxide synthase 1)

Gene set: MP_DECREASED_DIGESTIVE_SECRETION
reduction in the production and/or release of a physiologically active substance (usually but not exclusively in liquid form) from a cell or a gland of the digestive system
Exact source: MP:0000505
